striated muscle cell development (GO:0055002)
Caenorhabditis elegans, WormEnrichr library GO Biological Process GeneRIF Predicted zscore

Set type: genes predicted for the term from their co-expression with genes already linked to it

Genes (200):
ace-2, acy-3, adm-2, aex-3, ajm-1, alg-1, apl-1, asd-2, atgp-1, attf-4, bam-2, bar-1, bicd-1, blmp-1, C05D9.3, C34F6.10, camt-1, catp-1, cdh-1, ceh-18, clc-8, cor-1, ctbp-1, dapk-1, deb-1,
dec-7, dep-1, dlk-1, dnbp-1, dnj-20, dre-1, dyc-1, dys-1, eat-17, eef-1A.2, egl-10, egl-13, egl-15, egl-19, egl-44, egl-8, emb-9, ephx-1, eps-8, exc-5, exc-7, F07A11.4, F10G8.8, F13D2.1, F14B8.5,
F21C10.7, F28C1.3, F32B5.7, F43B10.1, F54D1.6, F55H12.3, fdgt-1, fig-1, fln-2, frm-3, frm-5.1, frm-7, fut-8, gei-1, gfrl-1, gid-2, gldi-9, gly-6, gon-1, grh-1, hda-4, hif-1, hlb-1, hlh-30, ifb-1,
ifo-1, ifp-1, inx-1, inx-13, inx-5, itx-1, jac-1, jph-1, K09F5.6, kcc-2, ketn-1, kgb-1, kin-2, kin-29, klc-2, klp-4, kola-1, let-2, let-805, lin-14, lin-17, lin-59, M02E1.1, mab-31, maph-1.1,
mca-2, mca-3, mig-6, mlk-1, mpz-1, mrp-1, myo-3, ncr-1, ncx-2, nep-2, nhl-1, nhr-119, nhr-14, nhr-3, nhr-41, nhr-97, nhx-4, nlg-1, noca-2, nrfl-1, oac-46, pan-1, par-1, pat-12, pat-4,
pes-4, pes-7, pitp-1, plc-1, plx-1, plx-2, pry-1, pssy-1, ptp-1, R03H10.2, rbc-1, rgl-1, rig-6, rpm-1, rskn-2, sdpn-1, sem-4, set-30, shn-1, slo-1, sma-9, soc-2, sorb-1, spc-1, spv-1,
srap-1, sup-37, T04B8.5, T13H5.1, T19C3.4, T19D12.1, T21B6.3, T23E7.2, T23F2.2, T28D6.4, tag-278, tag-343, tax-6, tep-1, tln-1, tmc-2, tmem-24, tns-1, toca-1, tpa-1, tps-1, trak-1, tsp-14, tub-2, twk-8,
uig-1, unc-112, unc-13, unc-36, unc-43, unc-44, unc-52, unc-53, unc-68, unc-70, unc-73, unc-82, unc-83, unc-89, vab-10, vab-19, vhp-1, W05F2.4, W06H8.6, wdr-62, Y43E12A.2, Y64G10A.7, ZC190.4, zfh-2, zoo-1
